# Smarcc1 (SWI/SNF related BAF chromatin remodeling complex subunit C1)

Organism: Mus musculus
Source: RegNetwork

Targets (33):
Actl6b, Add1, Top2b, Smarca2, Foxp3, Ptpn11, Eya1, Six1, Kdm6b, Baz1b, Sall4, Smarcc2, Smarce1, Arid1a, Ikzf1, Smarca4, Smarcd3, Hdac2, L3mbtl2, Esrrb, Smarcd2, Zfp42, Sox2, Smarcd1, Actl6a,
Smarcb1, Runx1, Tfcp2l1, Nacc1, Pou5f1, Phf10, Arid1b, Chaf1a
